microRNA set: microtubule sliding (GO:0051012)
Species: Mus musculus
Database: miEAA, GO Annotations indirect mature

microRNAs (6):
mmu-miR-17-5p, mmu-miR-541-5p, mmu-miR-495-3p, mmu-miR-5110, mmu-miR-328-3p, mmu-miR-1192
